pain
Homo sapiens, Harmonizome dataset GeneRIF Biological Term Annotations

An unpleasant sensation induced by noxious stimuli which are detected by NERVE ENDINGS of NOCICEPTIVE NEURONS. (Experimental Factor Ontology, EFO_0003843)

Set type: biological term
Association: gene-biological term associations from literature-supported statements describing functions of genes
Measurement: association by literature curation

Genes (215):
POMC, SCN11A, NRTN, CST3, MAOB, WNK1, LTA, TNF, GNB3, CD83, KCNS1, CALCA, IL10, CACNG2, ACTA2, TNFRSF1A, IL6, MMP13, CHRM2, F12, MMP1, IL18, TRPM8, KCNK2, P2RX4,
PKLR, ITGA6, ALB, TNFRSF11A, CXCR1, CACNA1H, NGFR, CALCB, TPSAB1, HTR2C, BDNF, ACAN, SCN10A, CNR1, HOMER1, CX3CL1, GDF5, UGT2B7, NPBWR1, ADCYAP1, P2RX7, HTR3B, MAPK8, ADRA1A, WNT3A,
COMT, GRIN2B, NGF, HMGB1, CASP9, S1PR3, OPRK1, TNNT2, COL2A1, CXCL8, ADRB2, HMOX1, CYP2D6, MAPK1, HLA-DRB1, PAEP, IL1RN, FOS, BMP2, P2RX3, CMKLR1, HLA-B, CXCR2, HLA-DQB1, IL1B,
HSPB7, SOD2, SOD1, CLCN1, KCNIP3, WT1, CD1A, ESR1, SPP1, HTR2A, PTX3, IGF1, MAPK14, NPPB, CTSS, NPFF, FGFR1, HTR1D, TRPA1, SPARC, FGFR2, SCN9A, MMP3, ACP3, CX3CR1,
GFRA2, SLC12A5, APP, AQP1, PROK2, ANXA1, FABP3, ADM, GPER1, AVP, GHRL, KCNJ6, ADRA2C, IFNG, MC1R, NIPSNAP1, ANK3, NTRK1, GPR68, FKBP5, OPRD1, MMP9, VEGFA, PTGS1, ADIPOQ,
S100A9, MIF, NFKB1, CCL2, CD40LG, ASIC3, IL6R, TRPV2, PTGS2, CHRNB2, TRPV4, SCN5A, TGFB1, PPARG, HPSE, ASIC1, CDK5, TNFSF11, IDO1, GRIN1, MECP2, MEFV, TCL1A, MPO, CCL3,
KCNC4, KIT, DMD, AVPR1A, GAL, CACNA2D3, MAOA, DRD2, FN1, PGF, PCSK6, OPRM1, CYP3A4, TAC1, FAAH, IL1R2, TACR1, HTR1A, ADRB1, CACNA1A, SLC6A3, UCHL1, PDYN, IL3, RET,
AMY1A, ADAMTS5, GRK2, CPA3, MT-TK, EDN1, KCNJ3, ACE, SCN4A, CRP, PAPPA, SLC6A4, GCH1, THBS4, CYP19A1, CAV1, INHBB, SCN4B, AGTR2, TNFRSF1B, CXCL5, KCNK9, TRPV1, NLRP3, MAPK3,
FZD3, ADRA2A, GP6, F2RL1, ADAMTS4, S100A8, CDH1, BDKRB1, ABCB1, CHI3L1, DPP3, OXT, AZU1, MIR219A1, IL1R1
